Organism: Dictyostelium discoideum
Source: Gene Ontology annotations
Aspect: biological process
Evidence codes: IBA biological aspect of ancestor

Genes annotated directly (1):
- sglA (S1P lyase): involved in, IBA

Further genes annotated to more specific terms (8):
- dcd2A (acid ceramidase)
- dcd2B (neutral/alkaline nonlysosomal ceramidase family protein)
- DDB_G0289729 (hypothetical protein)
- DDB_G0289733 (hypothetical protein)
- sgmA (hypothetical protein)
- sgmB (metallophosphoesterase domain-containing protein)
- sgmC (metallophosphoesterase domain-containing protein)
- sgmD (hypothetical protein)

GO term: sphingolipid catabolic process
The chemical reactions and pathways resulting in the breakdown of sphingolipids, any of a class of lipids containing the long-chain amine diol sphingosine or a closely related base (a sphingoid).
Identifier: GO:0030149
Synonyms: sphingolipid breakdown; sphingolipid catabolism; sphingolipid degradation
Parent terms: is a sphingolipid metabolic process; is a lipid catabolic process
Child terms with annotated genes: sphingomyelin catabolic process (4); ceramide catabolic process (2); sphingoid catabolic process (2)
